Organism: Homo sapiens
Source: Enrichr library ARCHS4 TFs Coexp
Set type: genes whose expression correlates most with the named gene across public RNA-seq samples
Resource: http://amp.pharm.mssm.edu/archs4

Genes (299):
SOX11, UBE2E3, ANK3, SDK2, FRMD4A, GTF2IRD2, ZDHHC11, SEPTIN7P3, ATCAY, TUT4, PLPPR5, CCDC90B, ROBO2, ZC2HC1A, TTC3, MID1, CEP170, LEMD1, TERF2, NSD3, AFDN, WNK3, AC092933.4, TCEAL7, MYEF2,
MPP2, AUTS2, ST8SIA2, TREH, CCDC88A, INA, ATRX, SLC17A6, PPFIA2, SUMO2, RP11-193H5.2, BEX1, TMEM178B, GSDMA, ADGRL3, NGRN, PGM2L1, AC007906.1, OPHN1, CHRNA7, DPYSL4, ATAT1, TUBB2B, MAP6, LRRN3,
EBF1, ZNF785, ANKRD13B, GDAP1L1, FNBP1L, GREB1L, TMEM35A, LHX9, CDH2, TOX3, RP4-613B23.5, TUBB4AP1, FIMP1, DRAXIN, VSX2, BRD3, ARX, GNG3, SLC35F1, SRP14, GTF2IP5, EEF1DP4, STEEP1, STOX2, ELAVL3,
HMGN1P38, RP3-514P16.1, ELAVL4, POU2F2, MAPT, MAGED4, ZNF423, RSF1, CEP41, SRGAP3, COL4A6, COX7A2, SOX4, EFNA5, RUNX1T1, ARL3, CELF5, FAT3, PAK3, SYT11, NUCKS1P1, IRGQ, LRRC49, LHX5, KIF3A,
SERF1A, MAGI2, TUBA1A, NTRK3, POU3F2, TMEM200C, SBK1, H3-3A, FLRT1, TTC9B, MLLT11, DNER, DPYSL3, CSTL1, CXXC4, GRIK2, KIAA1549, KIAA1958, FAM171A2, PTPRO, MATCAP1, ZBTB8B, UGT2B15, LLNLF-187D8.1, RPL34P6,
SHISA2, NREP, CXADR, MAPK10, SERF1B, DAAM1, EPHA4, CSRNP3, WSB1, LRRTM1, TMEM145, AKAP9, LINGO1, CCDC184, NUS1P1, TMEM121B, DGUOK, DCC, RP11-367E12.4, ODF2L, CPT1C, FOXP2, MGAT3, IZUMO1, KLC1,
BEX3, ABI2, SESN3, ZNF532, GET1, RP11-382A20.3, MAP2, TMEM105, TLE4, SPINK9, RNFT2, GSTA4, SCN3A, MAGI1, SKIDA1, DASS-23B5.1, ASB18, NCAM1, PAFAH1B3, FGD4, NOVA1, MYT1, GPM6A, PCDHA10, FAM227A,
LSAMP, JAKMIP2, DPYSL5, STMN1, ELAVL2, ZNF462, GTF2IP1, DIXDC1, CHD7, PPP2R2B, MEIS3, CEP78, SLC7A4, CCNI, CNIH2, MARCKS, DACH1, SYT4, DISP2, TPTE2P2, DMRTA2, SERP2, TRIOBP, CRMP1, ZFHX2,
TIA1, GNG4, ARSF, DPYSL2, MAGED4B, CDON, TMSB15B, KIRREL3, TRIM36, AMPH, ARK2C, OR13I1P, PPP1R9A, IL17RD, KIAA0408, RSL24D1P1, LINGO2, UCHL1, RAB33A, NDN, SMAD9, ZIC4, GARNL3, PURG, TUBB2A,
CCNB3P1, ST8SIA1, BAZ2B, SNRPGP10, PBX3, ACVR2A, C2orf80, NIPSNAP1, TTLL2, ZNF521, TMSB15A, CIBAR1, ZNF608, ZIC2, ALDH7A1, STMN2, RPL26P30, ANK2, LRRIQ1, AF186192.5, NCALD, PSD2, AGO3, APBA1, NEGR1,
BEX2, KIF5C, SETBP1, SRRM4, CD200, SSTR2, RFX3, STMN4, CTNNA2, PHF21B, MSANTD3-TMEFF1, ISLR2, SANBR, NDUFB4P11, TCAF1, SLITRK1, SLC16A2, GAP43, C22orf42, AC016700.4, RAB6D, FZD3, ZNF397, MORF4L1, KCNH8,
GPR137C, AGPAT4, SCAI, ANKS1B, NAV1, FAM161A, FOXP1, ZNF197, IFT81, TMSB10, TFAP2B, CELF4, GPC2, SLC68A1, SLC7A5P2, XKR4, CELF6, ZNF566, CBX5, PBX1, TUBAP1, MAP1B, KIF21A, MTCO3P21

Set: ZFHX4 human tf ARCHS4 coexpression
